Organism: Homo sapiens
Source: miEAA, NPInter mature

microRNAs (146):
- hsa-miR-126-3p
- hsa-miR-1264
- hsa-miR-1283
- hsa-miR-1289
- hsa-miR-129-2-3p
- hsa-miR-1290
- hsa-miR-136-3p
- hsa-miR-138-2-3p
- hsa-miR-140-3p
- hsa-miR-144-3p
- hsa-miR-146a-3p
- hsa-miR-154-3p
- hsa-miR-185-3p
- hsa-miR-186-3p
- hsa-miR-187-3p
- hsa-miR-188-3p
- hsa-miR-194-5p
- hsa-miR-196a-3p
- hsa-miR-198
- hsa-miR-19a-3p
- hsa-miR-19b-1-5p
- hsa-miR-19b-2-5p
- hsa-miR-200c-3p
- hsa-miR-205-3p
- hsa-miR-2054
- hsa-miR-208a-3p
- hsa-miR-208b-3p
- hsa-miR-2113
- hsa-miR-2115-3p
- hsa-miR-2116-3p
- hsa-miR-2117
- hsa-miR-214-3p
- hsa-miR-22-3p
- hsa-miR-221-3p
- hsa-miR-222-3p
- hsa-miR-25-3p
- hsa-miR-26a-1-3p
- hsa-miR-26a-2-3p
- hsa-miR-26b-3p
- hsa-miR-297
- hsa-miR-299-3p
- hsa-miR-29a-3p
- hsa-miR-302a-3p
- hsa-miR-3065-3p
- hsa-miR-30a-3p
- hsa-miR-30b-3p
- hsa-miR-30c-1-3p
- hsa-miR-30d-3p
- hsa-miR-30e-3p
- hsa-miR-3121-3p
- hsa-miR-3125
- hsa-miR-3133
- hsa-miR-3137
- hsa-miR-3140-3p
- hsa-miR-3146
- hsa-miR-3148
- hsa-miR-3151-5p
- hsa-miR-3153
- hsa-miR-3163
- hsa-miR-3167
- hsa-miR-3173-3p
- hsa-miR-3180-3p
- hsa-miR-32-3p
- hsa-miR-3202
- hsa-miR-324-3p
- hsa-miR-325
- hsa-miR-340-3p
- hsa-miR-34a-3p
- hsa-miR-34b-3p
- hsa-miR-34c-3p
- hsa-miR-363-3p
- hsa-miR-367-3p
- hsa-miR-370-3p
- hsa-miR-374a-3p
- hsa-miR-374b-3p
- hsa-miR-375-3p
- hsa-miR-376a-3p
- hsa-miR-376b-3p
- hsa-miR-412-3p
- hsa-miR-421
- hsa-miR-423-3p
- hsa-miR-424-3p
- hsa-miR-425-3p
- hsa-miR-4263
- hsa-miR-4272
- hsa-miR-4287
- hsa-miR-429
- hsa-miR-4306
- hsa-miR-449b-3p
- hsa-miR-449c-3p
- hsa-miR-450b-3p
- hsa-miR-455-3p
- hsa-miR-4644
- hsa-miR-466
- hsa-miR-483-3p
- hsa-miR-490-3p
- hsa-miR-491-3p
- hsa-miR-493-3p
- hsa-miR-495-3p
- hsa-miR-497-3p
- hsa-miR-505-3p
- hsa-miR-513a-3p
- hsa-miR-516a-3p
- hsa-miR-516b-3p
- hsa-miR-520a-3p
- hsa-miR-520d-3p
- hsa-miR-524-3p
- hsa-miR-545-3p
- hsa-miR-548a-3p
- hsa-miR-548a-5p
- hsa-miR-548au-3p
- hsa-miR-548b-3p
- hsa-miR-548c-3p
- hsa-miR-548d-3p
- hsa-miR-548h-5p
- hsa-miR-548i
- hsa-miR-548j-5p
- hsa-miR-548k
- hsa-miR-548m
- hsa-miR-548n
- hsa-miR-548v
- hsa-miR-548w
- hsa-miR-548x-3p
- hsa-miR-553
- hsa-miR-559
- hsa-miR-561-3p
- hsa-miR-570-3p
- hsa-miR-579-3p
- hsa-miR-587
- hsa-miR-590-3p
- hsa-miR-615-3p
- hsa-miR-628-3p
- hsa-miR-641
- hsa-miR-6866-3p
- hsa-miR-7-1-3p
- hsa-miR-7-2-3p
- hsa-miR-758-3p
- hsa-miR-769-3p
- hsa-miR-876-3p
- hsa-miR-877-3p
- hsa-miR-92a-1-5p
- hsa-miR-92b-3p
- hsa-miR-936
- hsa-miR-942-5p
- hsa-miR-943
- hsa-miR-944

microRNA set: HNRNPA0
